Organism: Rattus norvegicus
Source: Gene Ontology annotations
Aspect: cellular component
Evidence codes: IBA biological aspect of ancestor; ISO sequence orthology

Genes annotated directly (4):
- Acvrl1: part of, IBA
- Hjv (hemojuvelin BMP co-receptor): part of, ISO
- Bmp2 (bone morphogenetic protein 2): part of, ISO
- Acvr1: part of, IBA

GO term: BMP receptor complex
A protein complex that acts as a receptor for bone morphogenetic proteins (BMPs); a homo- or heterodimer of type I and/or type II BMP receptor subunits.
Identifier: GO:0070724
Synonyms: bone morphogenetic protein receptor complex
Parent terms: is a plasma membrane signaling receptor complex
